NR4A1 (nuclear receptor subfamily 4 group A member 1)
Homo sapiens, ChEA3 tissue library, heart

Content: genes co-expressed with the factor in samples of this tissue

Co-expressed genes (300):
NR4A2, NR4A3, ZNF331, EGR1, EGR2, FOSB, DUSP2, ATF3, RP11-5P18.10, OTUD1, ZFP36, CSRNP1, ZG16, ASTL, DNAJB1, KLF4, DUSP1, FOS, SLC19A2, BCAS2, SELE, RPS15AP16, LINC02572, HSPA1B, BNIPL,
DUSP8, TRIM74, HSPA1A, OTUD7A, CH507-42P11.8, HSPH1, PPP1R15A, GOLGA8J, CHMP4BP1, SLC6A1, CXCL2, BHLHE40, ZFAND2A, ADH7, C11orf96, RP11-383F6.1, CD83, JUNB, HADHAP1, TAMALIN, USP2, FUT1, JUN, ADCYAP1R1, BAG3,
CLK1, DNAJA4, FN3K, DLL1, RGS1, HSP90AA1, RHOB, MCL1, TP53TG5, CD180, SMTN, LTBP4, GIPC2, GEM, CH25H, RPL32P1, KLK14, HES4, CX3CL1, ERICH4, PCDHB4, RPL35P6, NFIL3, RET, HEYL,
BIRC3, EFCC1, GPAT3, TCIM, SIRT4, APOLD1, GCH1, PLXDC1, FAHD2CP, LRRC14B, MYO15B, FOSL2, TECRP1, TENT5A, UBE2D1, MAFF, PTGER4, GPR4, RP11-460E7.8, JUND, RPS6KL1, EOLA1, VSIG2, SIK1, TOB1,
CNNM4, STOM, CTD-2521M24.13, ILKAP, BTG2, TCF24, HBEGF, ANKRD9, DNAJB6, CLEC1A, THBD, PIGA, NRARP, UBE2B, SHANK3, FAM43A, ITPRIP, PTGDS, RP11-309L24.4, LAG3, RETREG1, SOX7, DNAJB4, TDRD10, DLL4,
CBFA2T3, CRY2, GALNT16, CH507-9B2.1, SGCA, NOD2, GRIN3A, OPHN1, NR0B2, KRT8P41, SLED1, CPNE4, AC007325.1, ATP6V1F, COL15A1, GZF1, CDK18, MPC1, UBC, CA8, SLC5A4, ZFP36L2, DNAJC27, TLL2, AOC2,
EREG, FGL2, KCNMB2, CHORDC1, TTYH2, SH3RF2, ASB10, TMEM143, DHRS12, RASSF1, AC093838.4, ATP1A3, ASB15, LCP2, LYRM1, PFKFB2, CLMN, SLC25A30, ICOSLG, CKM, RASL10A, HSF4, ABRA, LMX1B, AS3MT,
CYTH1, CRISPLD2, PPP1R13L, EIF1B, ESAM, POMZP3, RNF122, RP11-344N10.4, SOX10, SLC12A7, MYH7B, CDIN1, PERM1, TC2N, CREB5, SLC2A4, EMILIN3, ECHDC2, PRKAG2, IFI44, GOT2, PMP22, PPTC7, HCG4P11, MPZ,
LMBRD1, CDH23, UGT2A3P7, LIMS2, ANKRD29, NIPSNAP3B, SELENOK, NRN1, CHADL, SEC14L5, FCGR2C, CLDN12, IGSF10, CYP1A1, SMCO1, PITPNM2, PADI4, SCN4B, CYS1, PLA2G5, HLA-DPA1, IRF2BP2, AC055733.1, LDB3, SDC4,
SPARCL1, DOCK6, EDNRB, MT-ND4, CNTN3, CD36, RP11-641C17.2, PTGS2, CLDND1, RP11-631M6.2, SOCS3, TSPYL2, MKNK2, STEAP4, ARHGEF15, RP5-1056L3.3, HSPA6, MX2, RASIP1, PLPP3, IL15RA, MT-CYB, PTP4A3, C6orf136, SNHG28,
POU2AF3, MROH5, ANK1, SCML1, NDUFAF4, ITIH5, CH17-296N19.1, RASD2, GIMAP5, GSN, ZFAND5, NDUFA10, CAMP, BCL3, BEST1, FES, SDHB, KCNK7, TRIM52, ADAMTS4, CPLX1, CIMAP1B, CD34, DHRS7C, NDRG1,
TUBA8, LONRF3, DBNDD2, TM2D3, DCN, COX6A2, UBE2QL1, HHATL, ARHGAP27, BTNL9, SDHD, NOAZFP, RBFOX1, PER1, KCNJ8, NFKBIZ, CMPK2, COL28A1, KLHL7, ADAM33, SDHA, CD74, HMGN2P19, CSGALNACT1, TIPARP
